GO term: muscular septum morphogenesis
Species: Sus scrofa
Database: Gene Ontology annotations
Description: The process in which the muscular septum is generated and organized. The muscular septum is the lower part of the ventricular septum.
Identifier: GO:0003150
Parent terms: is a muscle tissue morphogenesis; part of ventricular septum morphogenesis
Aspect: biological process
Evidence codes: IEA electronic annotation

Genes annotated directly (1):
- HEY2 (hes related family bHLH transcription factor with YRPW motif 2): involved in, IEA
